Organism: Gallus gallus
Source: miRDB v6.0
Method: targets predicted by MirTarget, scored from 50 to 100; a score above 80 is most likely real

Predicted targets, score 80 to 90 (31):
ANKRD1 AP2A2 BCHE CCR2 COX6C CPO FAM162B H2AZ1 HAL HERC2 INTS6 LDB3 LPP MKL2 MRPL47 NFIB RBM25 RNF180 ROPN1L SELENOF SGMS2 SLC25A32 SLCO4A1 SRD5A3 STXBP5
TASOR THAP1 TMEM17 TMEM178B TNPO1 VASH2

Predicted targets, score 90 to 100 (13):
ALCAM ANKRD55 BRWD3 CEP135 CSTB GABRG2 GCNT1 GNPNAT1 HACD3 HUS1 OLFM3 PTMA RAG2

Transcript models since retired from RefSeq, score 80 or more (31):
XM_015291439, XM_004936519, XM_015286616, XM_015291636, XM_015294275, XM_421472, XM_418589, XM_015283883, XM_015294271, XM_015286614, XM_423762, XM_015291438, XM_015280081, XM_424908, XM_015291435, XM_015293396, XM_015287355, XM_015291440, XM_015277711, XM_004945071, XM_015280079, XM_015282378, XM_015291436, XM_015294276, XM_015287958,
XM_015280082, XM_015280077, XM_015286613, XM_015287959, XM_015276772, XM_015294274

microRNA: gga-miR-1452
